mitochondrial fusion
Homo sapiens, Harmonizome dataset GO Biological Process Annotations 2025

Merging of two or more mitochondria within a cell to form a single compartment. (Gene Ontology, GO_0008053)

Link: http://amigo.geneontology.org/amigo/term/GO:0008053
Set type: biological process
Association: gene-biological process associations from curated gene annotations
Measurement: association by literature curation

Genes (20):
- BAX (BCL2 associated X, apoptosis regulator)
- BCL2A1 (BCL2 related protein A1)
- CHCHD3 (coiled-coil-helix-coiled-coil-helix domain containing 3)
- FUNDC1 (FUN14 domain containing 1)
- GDAP1 (ganglioside induced differentiation associated protein 1)
- MCL1 (MCL1 apoptosis regulator, BCL2 family member)
- MED12 (mediator complex subunit 12)
- MFN1 (mitofusin 1)
- MFN2 (mitofusin 2)
- MIEF2 (mitochondrial elongation factor 2)
- MIGA1 (mitoguardin 1)
- MIGA2 (mitoguardin 2)
- MIURF (mitochondrial elongation factor 1 upstream open reading frame)
- NME3 (NME/NM23 nucleoside diphosphate kinase 3)
- PLD6 (phospholipase D family member 6)
- RCC1L (RCC1 like)
- STOML2 (stomatin like 2)
- THG1L (tRNA-histidine guanylyltransferase 1 like)
- TRABD (TraB domain containing)
- USP30 (ubiquitin specific peptidase 30)
